Gene set: GOCC_ATP_BINDING_CASSETTE_ABC_TRANSPORTER_COMPLEX
Species: Homo sapiens
Database: MSigDB 2026.2.Hs, GO cellular component
Description: ATP-binding cassette (ABC) transporter complex
Exact source: GO:0043190

Members (9):
ABCA2 ABCB10 ABCB6 ABCB7 ABCB8 ABCD4 ABCG5 ABCG8 FECH
